Organism: Caenorhabditis elegans
Source: WormEnrichr library PPI Hubs BioGRID 2018
Set type: interaction partners of the named gene

Genes (11):
atp-2 F26H11.4 gei-4 meg-4 memi-3 mig-5 pat-12 skp-1 syp-3 tres-1 utp-14

Gene list: F28D1.2
